Organism: Homo sapiens
Source: miEAA, Cellular miRNAome Highly expressed mature

microRNAs (11):
hsa-let-7a-5p, hsa-let-7b-5p, hsa-let-7e-5p, hsa-miR-125a-5p, hsa-miR-127-3p, hsa-miR-181a-5p, hsa-miR-28-3p, hsa-miR-423-3p, hsa-miR-423-5p, hsa-miR-92a-3p, hsa-miR-92b-3p

microRNA set: Highly expressed in Pancreas epithelial like
